# EBF1 22473956 ChIP-Seq BONE MARROW Mouse

Organism: Mus musculus
Source: Enrichr library ChEA 2022
Set type: target genes near binding peaks of a transcription factor in ChIP experiments
Resource: https://maayanlab.cloud/chea3/

Genes (1502):
Aamp, Abca12, Abcb11, Abcb6, Abi1, Abi2, Abl1, Abl2, Abo, Abtb2, Acadl, Acbd3, Acbd6, Acmsd, Acoxl, Acp6, Actr1b, Actr3, Acvr1, Acvr1c, Acvr2a, Ada, Adad1, Adam23, Adamtsl1,
Adamtsl2, Adcy10, Adhfe1, Adipor1, Adnp, Adora1, Adra1d, Aff3, Agap1, Agfg1, Agps, Agxt, Ahctf1, Aim2, Akirin2, Akt3, Aldh9a1, Alkbh3, Alpi, Alpk1, Als2, Alx4, Ambra1, Anapc1, Anapc4,
Angel2, Angptl1, Angptl2, Ank2, Ankar, Ankib1, Ankmy1, Ankrd16, Ankrd23, Ankrd39, Ankrd44, Ankrd45, Ankrd50, Ankzf1, Ano3, Ano7, Aox1, Ap1s3, Apbb1ip, Apcs, Api5, Apip, Apobec4, Aqr, Arfgap2,
Arfgef1, Arhgap11a, Arhgap15, Arhgap21, Arhgap29, Arhgef4, Arid5a, Arl4c, Arl5a, Arl5b, Arl6ip6, Arl8a, Armc1, Armc3, Armc9, Arpc2, Arpc5, Artn, Asb1, Asb18, Asnsd1, Aspm, Ass1, Astn1, Astn2,
Atf2, Atf3, Atf6, Atg16l1, Atg4b, Atg9a, Atic, Atp11b, Atp1a1, Atp1b1, Atp2b4, Atp6v1g3, Atp6v1h, Atp8b4, Atp9a, Aven, Avpr1b, B3galnt1, B3galt1, B3galt2, B3gat2, B3gnt7, B4galt5, Bach2, Bag2,
Banf2, Bard1, Barhl1, Batf3, Baz2b, Bbox1, Bcas1, Bcl10, Bcl2, Bcl2l11, Bcl9, Bcs1l, Bdnf, Bend5, Bend6, Bend7, Bet1, Bfsp1, Bhlhe23, Bhlhe40, Bivm, Bmp2, Bmp7, Bmpr1b, Bmpr2,
Bok, Boll, Btbd3, Btg2, Bzw1, C1ql2, C1ql3, Cab39, Cacna1b, Cacna1e, Cacna1s, Cacnb2, Cacnb4, Cacybp, Cadm3, Calb1, Calcrl, Camk1d, Camk1g, Camk2n1, Camsap1, Capn10, Capn2, Capn8, Caprin1,
Carf, Casp8, Casz1, Cbfa2t2, Cbln4, Ccdc121, Ccdc141, Ccdc150, Ccdc3, Ccdc32, Ccdc34, Ccdc39, Ccdc73, Ccdc93, Ccl20, Ccnl1, Ccnt2, Ccnyl1, Cd247, Cd28, Cd302, Cd34, Cd44, Cd48, Cd55,
Cd82, Cd84, Cd93, Cdan1, Cdc123, Cdc42bpa, Cdc73, Cdca7, Cdh19, Cdh20, Cdh26, Cdh4, Cdh7, Cdk15, Cdk18, Cdk5r2, Cdkn2b, Cdnf, Celf2, Cenpf, Cenpl, Cep152, Cep350, Cer1, Cerkl,
Cfc1, Cfh, Cfhr1, Cflar, Cga, Chd1l, Chd6, Chd7, Chgb, Chi3l1, Chit1, Chn1, Chpf, Chrm4, Chrnd, Chrng, Chst1, Chst10, Chst14, Ckap2l, Clasp1, Cldn11, Clk1, Clrn1, Cnga3,
Cnih3, Cnn3, Cnnm3, Cnnm4, Cnot12, Cnst, Cntn2, Cobll1, Cog6, Col15a1, Col19a1, Col3a1, Col4a3, Col4a4, Col5a1, Col5a2, Col9a1, Commd3, Commd7, Commd9, Cops5, Cops7b, Cops8, Coq10b, Corin,
Cox5b, Cpa6, Cps1, Cpvl, Crb1, Crb2, Creb1, Creb3l1, Creg1, Creg2, Crispld1, Crmp1, Cryba2, Cryga, Crygb, Crygc, Crygd, Cspp1, Csrnp3, Csrp1, Cst3, Cstf3, Ctdsp1, Ctla4, Ctnnbl1,
Ctnnd1, Ctse, Ctso, Cttnbp2nl, Cubn, Cul3, Cwc22, Cxcr1, Cxcr2, Cxcr4, Cxxc4, Cybrd1, Cyp20a1, Cyp27a1, Cyp7b1, Cytip, D2hgdh, Dab2ip, Dapl1, Dars2, Dbh, Dbi, Dcaf6, Dcaf8, Dclk1,
Dclk2, Dcun1d1, Ddah1, Ddr2, Ddx18, Ddx20, Ddx31, Ddx59, Cr2, Degs1, Dennd1a, Dennd1b, Des, Dgkd, Dhrs9, Dhx35, Dhx36, Dhx9, Dis3l2, Dkk2, Dlgap4, Dlx2, Crp, Dnajb2, Dnajc1,
Dnajc10, Dnajc19, Dnajc24, Dnajc5b, Dner, Dnm3, Dnpep, Dock10, Dok5, Dpp10, Dpp4, Dpt, Dram2, Drc8, Dsel, Dst, Dstyk, Dtd1, Dtl, Dtwd1, Dtymk, Dusp10, Dusp23, Dut, Dync1i2,
Dyrk3, Dytn, Ebf4, Ecel1, Echdc3, Edem3, Edn3, Eeig1, Efhc1, Efhd1, Egf, Egfl7, Ehd4, Ehf, Ehmt1, Eif2d, Eif3j1, Eif3m, Eif4e2, Eif5b, Elf3, Elf5, Elk4, Elovl6, Elp4,
Emcn, Emilin3, En1, Enah, Eng, Enkur, Enpep, Epc2, Epha4, Epha7, Ephx1, Erbb4, Ercc5, Ermn, Espnl, Esrrg, Etnk2, Exo1, Exosc2, Ext2, Eya1, Eya2, F11r, F13b, F5,
Fabp4, Fabp5, Fam107b, Fam117b, Fam124b, Fam135a, Fam163a, Fam168b, Fam171a1, Fam174a, Fam178b, Fam20b, Fam53a, Fam72a, Fam78a, Fam78b, Fap, Farp2, Farsb, Fastkd2, Fbn1, Fbxo28, Fbxo36, Fbxw2, Fcamr,
Fcrla, Fcrlb, Fermt1, Fev, Fezf1, Fgf7, Fhl2, Fibin, Fign, Fjx1, Flrt3, Fmn1, Fmn2, Fmnl2, Fmo1, Fmo2, Fmo3, Fmo4, Fmod, Fn1, Fnbp1, Fnbp1l, Fndc3b, Foxa2, Foxo1,
Foxo6, Frem2, Frmd4a, Frzb, Fshb, Fsip1, Fubp3, Fxr1, Fzd5, Fzd7, G6pc2, Gabra2, Gad1, Gad2, Gal3st2, Galk2, Galnt13, Galnt3, Galnt5, Gapvd1, Garnl3, Gata3, Gatm, Gbx2, Gca,
Gdap1, Rgs16, Gfra4, Ggta1, Ghsr, Gigyf2, Gin1, Glb1l, Gli2, Glrx2, Gls, Glul, Gmppa, Gnas, Gnb4, Golga1, Golt1a, Gorab, Gorasp2, Gpa33, Gpatch2, Gpbar1, Gpc1, Gpd2, Gpr107,
Gpr155, Gpr158, Gpr161, Gpr176, Gpr21, Gpr25, Gpr35, Gpr37l1, Gpr39, Gpr45, Gpr52, Gpr55, Grb14, Grem1, Grem2, Grin3a, Gsn, Gsta3, Gtf3c3, Gtf3c4, Gtsf1l, Gulp1, Hao1, Hdac4, Hdlbp,
Hecw2, Hes6, Hey1, Hhat, Hibch, Hivep3, Hjurp, Hlx, Hmcn1, Hnf4g, Hnmt, Hnrnpa3, Hnrnpu, Hrnr, Hs2st1, Hs6st1, Hsd11b1, Hsd17b12, Hsd17b7, Hsfy2, Hspd1, Hspe1, Htr2b, Ica1l, Icos,
Idh1, Ier5, Ier5l, Iffo2, Ifnk, Ift54, Ift80, Igfbp2, Igfbp5, Igsf10, Igsf8, Ihh, Ikbke, Ikzf2, Il10, Il12a, Il17a, Il17f, Il18r1, Il18rap, Il19, Il1b, Il1r1, Il1r2, Il1rl1,
Il1rl2, Il24, Ildr2, Ilkap, Imp4, Ing5, Inhbb, Ino80, Ino80d, Inpp1, Inpp4a, Inpp5d, Insig2, Rif1, Insm1, Ints12, Ints7, Intu, Ipo9, Iqcj, Irs1, Ism1, Itch, Itga4, Itga8,
Itgb6, Itih5, Itln1, Itm2c, Itpkb, Ivns1abp, Jag1, Jakmip1, Jph1, Jph2, Kcna4, Kcnab1, Kcnb1, Kcnb2, Kcnd3, Kcne4, Kcng1, Kcnh1, Kcnh7, Kcnip4, Kcnj13, Kcnj3, Kcnj9, Kcnk2, Kcnmb2,
Kcnn3, Kcnq5, Kcnt1, Kcnt2, Kctd18, Kctd3, Kdm5b, Kdsr, Khdrbs2, Kif14, Kif16b, Kif18a, Kif1a, Kif21b, Kif26b, Kif5c, Kifap3, Kiss1, Klf7, Klhdc8a, Klhl12, Klhl20, Klhl30, Kmo, Kynu,
Lactb2, Lamb3, Lamc1, Lamc2, Lamc3, Lancl1, Lax1, Lbr, Lct, Ldlrad3, Lekr1, Lemd1, Lgr4, Lgr6, Lgsn, Lhx2, Lhx3, Lhx4, Lhx8, Lhx9, Lin7c, Lingo2, Lipt1, Lman2l, Lmbrd1,
Lmo2, Lmo4, Lmod1, Lmx1a, Lmx1b, Lnx1, Lonrf2, Lpgat1, Lrig2, Lrp1b, Lrp2, Lrrc4c, Lrrc52, Lrrc55, Lrrc57, Lrrfip1, Lrrn2, Lrsam1, Ly75, Ly9, Ly96, Lyg1, Lyg2, Lypd1, Lypd6,
Lypd6b, Lypla1, Lyplal1, Mab21l1, Mab21l2, Macrod2, Mael, Mafb, Magi3, Man1a2, Map4k4, Mapkap1, Mapkapk2, Mapre1, Marco, Mark1, Mars2, Mastl, Mbd5, Mbnl1, Mc3r, Mcm3, Mcm6, Mdh1b, Mdm4,
Mecom, Med27, Meis2, Mertk, Mettl13, Mettl8, Mff, Mfsd6, Mga, Mgam, Mgat4a, Mgat5, Mgst2, Mgst3, Micall2, Mitd1, Mixl1, Mlf1, Mllt10, Mlph, Mmadhc, Mme, Mmp16, Mogat1, Mpp4, Mpped2,
Mpz, Mpzl1, Mrc1, Mreg, Mrpl15, Mrpl30, Mrpl44, Mrps28, Mrps9, Msc, Msrb2, Mstn, Mtap, Mtx2, Muc15, Mybl1, Mybph, Myl1, Myo1b, Myo3a, Myo3b, Myoc, Myog, N4bp1, Naa20,
Nab1, Nacc2, Naif1, Nat10, Nav1, Nbeal1, Nceh1, Ncf2, Nck2, Nckap1, Nckap5, Ncoa2, Ncoa3, Ncs1, Ncstn, Ndst3, Ndst4, Ndufa10, Ndufa8, Ndufb3, Ndufb6, Ndufs1, Neb, Nebl, Negr1,
Nek2, Nek6, Nek7, Nenf, Neu2, Neu4, Neurl3, Neurod1, Neurog2, Nfasc, Nfatc2, Nfe2l2, Nfib, Ngef, Ngf, Nhej1, Nhlrc3, Nif3l1, Nkain3, Nkx2-2, Nlgn1, Nme7, Nmnat2, Nms, Nmt2,
Nmur1, Nnat, Nop58, Nos1ap, Nostrin, Notch1, Notch2, Npas2, Npbwr1, Npepl1, Nphs2, Npl, Nppc, Npy2r, Nr4a2, Nr5a1, Nr5a2, Nrarp, Nrp2, Nsun6, Ntng1, Ntng2, Nuak2, Nucks1, Nuf2,
Nup160, Nup214, Nup35, Nvl, Nxph2, Nxt1, Obsl1, Ogfrl1, Ola1, Olfm1, Olfm3, Olfml2b, Oprk1, Optc, Optn, Ormdl1, Osbpl6, Osgepl1, Otor, Otos, Otud1, Pabpc4l, Palmd, Pam, Pamr1,
Pag1, Pappa2, Papss1, Paqr8, Pard3b, Pard6b, Parp1, Pask, Pax1, Pax3, Pax6, Pax8, Pbx1, Pbx3, Pcdh10, Pcmtd1, Pcp4l1, Pcsk2, Pdc, Pdcd1, Pdcl3, Pde11a, Pde1a, Pde5a, Pde6d,
Pde7a, Pdha2, Pdhx, Pdk1, Pdlim5, Pdss1, Pdyn, Pecr, Per2, Pex19, Pex5l, Pfdn4, Pfkfb2, Pfkfb3, Pgap1, Pgrmc2, Phactr3, Phf20, Phf21a, Phf3, Phlpp1, Pi15, Pid1, Pigc, Pigm,
Pign, Pigr, Pik3c2b, Pikfyve, Pip4k2a, Pitx2, Pkhd1, Pkn2, Pkp1, Pkp4, Pla2g4a, Pla2g4b, Pla2r1, Plcb1, Plcb4, Plcd4, Plch1, Plcl1, Pld1, Pld5, Plekha3, Plekha6, Plekhb2, Plekhm3, Plxdc2,
Plxna2, Pm20d1, Pmepa1, Pms1, Pnkd, Pogk, Polr3k, Pon1, Postn, Pou2f1, Pou3f2, Pou3f3, Ppfia4, Ppil3, Ppip5k2, Ppm1l, Ppp1r12b, Ppp1r15b, Ppp1r1c, Ppp1r7, Ppp2r5a, Ppp6c, Prdm11, Prdm13, Prdm14,
Prdx6, Prelp, Prex1, Prex2, Prg4, Prim2, Prkag3, Prkcq, Prkg2, Prkra, Prlh, Prokr2, Prox1, Prpf18, Prpf40a, Prr5l, Prrx1, Prrx2, Psd4, Psen2, Psmb7, Psmd1, Psmd14, Pter, Ptf1a,
Ptger3, Ptges, Ptgfr, Ptgis, Ptgs1, Ptgs2, Pth2r, Ptma, Ptp4a1, Ptpn1, Ptpn14, Ptpn18, Ptpn4, Ptprc, Ptprj, Ptprn, Ptprt, Tns1, Pygb, Qrfp, Qrfpr, Qsox1, Qsox2, Qtman, R3hdm1,
Rab14, Rab17, Rab23, Rab2a, Rab3gap1, Rab3gap2, Rabgap1l, Rabif, Rag2, Ralb, Ralgapa2, Ralgps1, Ralgps2, Raly, Ralyl, Ramp1, Rap1gds1, Rap2b, Rapgef1, Rapgef2, Rapgef4, Raph1, Rasal2, Rasgef1b, Rasgrp1,
Rassf2, Rassf5, Rb1cc1, Rbbp5, Rbm17, Rbm18, Rbm43, Rbm44, Rbm46, Rbms1, Rbpj, Rc3h1, Rcn1, Rcsd1, Rd3, Rdh10, Rere, Resp18, Rev1, Rftn2, Rfx8, Rgl1, Rgs1, Rgs13, Rgs18,
Rgs2, Rgs20, Rgs4, Rgs5, Rgs7, Rgs8, Rhbdd1, Rims1, Rims4, Rin2, Ripk2, Rnasel, Rnd3, Rnf149, Rnf152, Rnf2, Rnf24, Rnf25, Sag, Rnpep, Rnpepl1, Rp1, Rpe, Rpl31, Rpl34,
Rpl37a, Rpl7, Rpp38, Rprm, Rps6kc1, Rrp15, Rrs1, Rspo4, Rsu1, Rufy4, Runx1t1, Rxra, Rxrg, Ryr3, S1pr1, Sall4, Samd7, Sardh, Satb2, Sccpdh, Scg2, Schip1, Sclt1, Scly, Scn1a,
Scn3a, Scn7a, Scn9a, Scrn3, Sctr, Scyl3, Sdccag8, Sec16b, Sec24d, Sec31a, Sec61a2, Sele, Sell, Selp, Sema4c, Sema6d, Sephs1, Serpinb10, Serpinb11, Serpinb12, Serpinb13, Serpinb2, Serpinb5, Serpinb7, Serpinb8,
Serpinc1, Serpine2, Serpini2, Sertad4, Sestd1, Setx, Sf3b1, Sfmbt2, Sfrp2, Sp5, Sgk3, Sgpp2, Sh3bp4, Shisa4, Sla2, Slamf1, Slamf6, Slamf9, Slc10a6, Slc11a1, Slc16a14, Slc19a2, Slc19a3, Slc1a2, Slc23a2,
Slc23a3, Slc24a3, Slc24a5, Slc25a12, Slc25a24, Slc26a9, Slc2a10, Slc2a2, Slc2a8, Slc30a1, Slc30a10, Slc35c1, Slc35f5, Slc38a11, Slc39a10, Slc39a12, Slc40a1, Slc41a1, Slc44a3, Slc45a3, Slc4a10, Slc4a11, Slc4a3, Slc5a12, Slc67a2,
Slc7a11, Slc7a14, Slc9a2, Slc9a4, Slco4c1, Slco5a1, Slitrk3, Smap1, Smarcal1, Smg7, Smox, Smyd2, Smyd3, Snap25, Sned1, Snrpb2, Snrpe, Sntg1, Snx16, Snx7, Soat1, Sox13, Sox17, Sp100, Sp110,
Sp140, Sp3, Spag16, Spag17, Spata16, Spata17, Spata3, Spats2l, Speg, Spg11, Sphkap, Spopl, Spp2, Spred1, Spry1, Spsb1, Sptlc3, Src, Srgap2, Srp14, Srp9, Ssr3, Sstr4, St18, St6galnac5,
St8sia4, St8sia6, Stam, Stam2, Stat1, Stat4, Stau1, Stau2, Steap3, Stk11ip, Stk16, Stk17b, Stk25, Stk36, Stk39, Stmn2, Stom, Stoml3, Stradb, Strbp, Stx16, Stx6, Sulf1, Sulf2, Sumo1,
Sun5, Susd1, Susd4, Sycp1, Syt13, Syt14, Syt2, Syt6, Tada1, Taf3, Tanc1, Tank, Tasp1, Tbc1d2, Tbc1d8, Tbl1xr1, Tbr1, Tbx19, Tbx5, Tcea1, Tcf15, Tcp11l1, Tdrd5, Terf1, Tfpi,
Tgfb2, Tgfbrap1, Tgm3, Thap4, Thbs1, Thnsl1, Thsd7b, Timm17a, Tiparp, Tlk1, Tlr2, Tlr5, Tm2d1, Tm4sf20, Tm4sf4, Tmbim1, Tmcc2, Tmeff2, Tmem131, Tmem14a, Tmem163, Tmem169, Tmem177, Tmem182, Tmem183a,
Tmem185b, Tmem198, Tmem212, Tmem37, Tmem63a, Tmem64, Tmem70, Tmem81, Tmem87b, Tmem9, Tmx4, Tnc, Tnfrsf11a, Tnfsf10, Tnfsf18, Tnfsf4, Tnik, Tnn, Tnni1, Tnnt2, Tnp1, Tnr, Top1, Tor1aip1, Tor3a,
Tox, Tox2, Tpd52, Tpp2, Tpr, Traf1, Traf5, Traf6, Trak2, Tram1, Tram1l1, Tram2, Trdmt1, Trim2, Trim44, Trip12, Trpa1, Trpc4, Trpm8, Trrap, Tsen15, Tsga10, Tshz2, Tsn, Tspan11,
Tspan18, Tspan2, Ttbk2, Ttc14, Ttc17, Ttc21b, Ttf1, Ttll11, Ttll4, Ttn, Tuba4a, Tubgcp4, Twist2, Txndc8, Txndc9, Tyro3, Tyw3, Uap1, Ubac1, Ube2e3, Ube2f, Ube2t, Ube2w, Ubr1, Ubr3,
Ubxn4, Uchl5, Uck2, Ufm1, Ugcg, Uggt1, Ugt1a1, Ugt1a10, Ugt1a5, Ugt1a9, Uhmk1, Unc50, Unc5c, Unc80, Upf2, Upp2, Ush2a, Usp13, Usp20, Usp37, Usp40, Usp6nl, Uxs1, Vamp4, Vangl1,
Vangl2, Vapb, Vav2, Vav3, Vcpip1, Vil1, Vim, Vma22, Vps4b, Vstm2l, Vwc2l, Wars2, Wdfy1, Wdr12, Wdr26, Wdr5, Wdr64, Wdr75, Wdr76, Wdsub1, Wipf1, Wnt10a, Wnt6, Wwtr1, Xcl1,
Xirp2, Xkr4, Xkr9, Xpr1, Xrcc5, Xrn2, Yme1l1, Ythdf3, Zap70, Zbbx, Zbed6, Zbtb10, Zbtb37, Zbtb43, Zc3h15, Zcchc2, Zdbf2, Zeb2, Zfand2b, Zfhx4, Zfp64, Zhx3, Zmynd8, Zranb2, Zranb3,
Zswim2

Study: PMID:22473956
